Organism: Homo sapiens
Source: Harmonizome dataset PFOCR Pathway Figure Associations 2024
Set type: pathway
Association: protein-pathway associations extracted from figures in published literature
Measurement: association by literature curation

Genes (8):
- IRF3 (interferon regulatory factor 3)
- IRF7 (interferon regulatory factor 7)
- MAVS (mitochondrial antiviral signaling protein)
- RIGI (RNA sensor RIG-I)
- TAB2 (TGF-beta activated kinase 1 (MAP3K7) binding protein 2)
- TANK (TRAF family member associated NFKB activator)
- TRAF3 (TNF receptor associated factor 3)
- TRAF6 (TNF receptor associated factor 6)

Set: PMC3166463__F1
RIGI-like receptor pathway (Pathway Figure Optical Character Recognition, )
Study: PMC3166463
Link: https://pfocr.wikipathways.org/figures/PMC3166463__F1.html
